Organism: Mus musculus
Source: Mouse Genome Informatics, Mammalian Phenotype annotations of single-gene genotypes

Genes whose perturbation gives this phenotype (18):
- Cacng8 (calcium channel, voltage-dependent, gamma subunit 8): Cacng8<tm1.1Suto>/Cacng8<tm1.1Suto> PMID:22002768
- Clstn1 (calsyntenin 1): Clstn1<tm1.1Uge>/Clstn1<tm1.1Uge> PMID:24966372
- Dhcr7 (7-dehydrocholesterol reductase): Dhcr7<tm1Fdp>/Dhcr7<tm1Fdp> PMID:11230174
- Dlg4 (discs large MAGUK scaffold protein 4): Dlg4<tm1Rlh>/Dlg4<tm1Rlh> PMID:17148601
- Efna3 (ephrin A3): Efna3<tm1.1Ebp>/Efna3<tm1.1Ebp> PMID:19734893
- Gnaq (guanine nucleotide binding protein, alpha q polypeptide): Gnaq<tm1Soff>/Gnaq<tm1Soff> PMID:11826096
- Grik1 (glutamate receptor, ionotropic, kainate 1): Grik1<tm2Sfh>/Grik1<tm2Sfh> PMID:10516295
- Grik2 (glutamate receptor, ionotropic, kainate 2 (beta 2)): Grik2<tm1Sfh>/Grik2<tm1Sfh> PMID:9580260
- Grin1 (glutamate receptor, ionotropic, NMDA1 (zeta 1)): Grin1<tm1Cur>/Grin1<tm1Cur> PMID:8060614; Grin1<tm1Nak>/Grin1<tm1Nak> PMID:8713451; Grin1<tm1.1Ese>/Grin1<tm1.1Ese> PMID:19776282
- Lgi1 (leucine-rich repeat LGI family, member 1): Lgi1<tm1Mafu>/Lgi1<tm1Mafu> PMID:20133599
- Lzts1 (leucine zipper, putative tumor suppressor 1): Lzts1<tm1Kso>/Lzts1<tm1Kso> PMID:26490870
- Nlgn3 (neuroligin 3): Nlgn3<tm3.1Sud>/Nlgn3<tm3.1Sud> PMID:21642956
- Pip5k1c (phosphatidylinositol-4-phosphate 5-kinase, type 1 gamma): Pip5k1c<tm1Pdc>/Pip5k1c<+> PMID:15386003
- Pten (phosphatase and tensin homolog): Pten<tm1.1Yxy>/Pten<tm1.1Yxy> PMID:28636948
- Shank3 (SH3 and multiple ankyrin repeat domains 3): Shank3<tm1.1Pfw>/Shank3<+>; Shank3<tm1.1Pfw>/Shank3<tm1.1Pfw> PMID:24259569
- Syngap1 (synaptic Ras GTPase activating protein 1 homolog (rat)): Syngap1<tm1Rlh>/Syngap1<+> PMID:23141534
- Tnfrsf1a (tumor necrosis factor receptor superfamily, member 1a): Tnfrsf1a<tm1Imx>/Tnfrsf1a<tm1Imx> PMID:19285115
- Tnfrsf1b (tumor necrosis factor receptor superfamily, member 1b): Tnfrsf1b<tm1Imx>/Tnfrsf1b<tm1Imx> PMID:19285115

Further genes annotated to more specific terms (36):
- Cdc42ep4 (CDC42 effector protein 4)
- Tcf4 (transcription factor 4)
- Kalrn (kalirin, RhoGEF kinase)
- Grin2a (glutamate receptor, ionotropic, NMDA2A (epsilon 1))
- Slc6a9 (solute carrier family 6 (neurotransmitter transporter, glycine), member 9)
- Adarb1 (adenosine deaminase, RNA-specific, B1)
- Akap5 (A kinase anchor protein 5)
- Serpine2 (serine (or cysteine) peptidase inhibitor, clade E, member 2)
- Rps6ka3 (ribosomal protein S6 kinase A3)
- Dapk1 (death associated protein kinase 1)
- Sardh (sarcosine dehydrogenase)
- Vrk3 (vaccinia related kinase 3)
- Mapk8ip1 (mitogen-activated protein kinase 8 interacting protein 1)
- Wasf1 (WASP family, member 1)
- Gria4 (glutamate receptor, ionotropic, AMPA4 (alpha 4))
- Grin2c (glutamate receptor, ionotropic, NMDA2C (epsilon 3))
- Fosb (Fos B proto-oncogene, AP-1 transcription factor subunit)
- Gpr158 (G protein-coupled receptor 158)
- Gria1 (glutamate receptor, ionotropic, AMPA1 (alpha 1))
- Grin2b (glutamate receptor, ionotropic, NMDA2B (epsilon 2))
- Mapk8ip2 (mitogen-activated protein kinase 8 interacting protein 2)
- Fabp7 (fatty acid binding protein 7, brain)
- Kif3b (kinesin family member 3B)
- Gria2 (glutamate receptor, ionotropic, AMPA2 (alpha 2))
- Cacnb3 (calcium channel, voltage-dependent, beta 3 subunit)
- Slc17a6 (solute carrier family 17 (sodium-dependent inorganic phosphate cotransporter), member 6)
- Cacng2 (calcium channel, voltage-dependent, gamma subunit 2)
- Dlgap3 (DLG associated protein 3)
- Shisa7 (shisa family member 7)
- Stx1b (syntaxin 1B)
- Arc (activity regulated cytoskeletal-associated protein)
- Atad1 (ATPase family, AAA domain containing 1)
- Eps8 (EGFR pathway substrate 8)
- Ppp1r9b (protein phosphatase 1, regulatory subunit 9B)
- Kif17 (kinesin family member 17)
- Shisa9 (shisa family member 9)

Phenotype: abnormal glutamate-mediated receptor currents
change in the measured amplitude, current density or duration of response to stimulation of glutamatergic receptors
Identifier: MP:0002886
Synonyms: abnormal glutamate receptor currents
Parent terms: is a abnormal CNS synaptic transmission
Child terms with annotated genes: abnormal AMPA-mediated synaptic currents (25); abnormal NMDA-mediated synaptic currents (22)
